STEEP1 (Homo sapiens): relations recorded in MSigDB transcription factor motif sets

STEEP1 has its expression controlled by ARNT; ELK1; MAX; MYC.